Cefobid
Homo sapiens, DSigDB

Evidence: text mining of abstracts

Genes named with it (1):
- KSR1 (kinase suppressor of ras 1): PMID 21856095, 24321765, 24270131, 21710161, 24780883, 23209299
